Organism: Homo sapiens
Source: DSigDB
Evidence: PubChem bioassay activity

Targets (5):
- AR (androgen receptor): Potency 0.0944 uM; Ratio Potency (uM) 0.364749 uM
- ESR1 (estrogen receptor 1): Potency 4.2163 uM; Potency 7.5624 uM; Ratio Potency (uM) 24.8257 uM
- NFE2L2 (NFE2 like bZIP transcription factor 2): Potency 10.5901 uM; Ratio Potency (uM) 10.5901 uM
- NR3C1 (nuclear receptor subfamily 3 group C member 1): Potency 0.0756 uM; Ratio Potency (uM) 0.0816571 uM
- PPARG (peroxisome proliferator activated receptor gamma)

Compound: Loteprednol etabonate
